GO term: monoatomic ion transmembrane transporter activity
Species: Xenopus tropicalis
Database: Gene Ontology annotations
Description: Enables the transfer of an ion from one side of a membrane to the other.
Identifier: GO:0015075
Synonyms: ion transporter activity
Parent terms: is a transmembrane transporter activity
Child terms with annotated genes: monoatomic ion channel activity (398); monoatomic cation transmembrane transporter activity (552); monoatomic anion transmembrane transporter activity (105); active monoatomic ion transmembrane transporter activity (76)
Aspect: molecular function
Further genes annotated only to more specific terms: 655
Evidence codes: IEA electronic annotation

Genes annotated directly: enables, IEA (10):
- sfxn2 (sideroflexin 2)
- sfxn5 (sideroflexin 5)
- sfxn3 (sideroflexin 3)
- XB5892783 (provisional ortholog of transient receptor potential cation channel subfamily M member 7)
- sfxn1 (sideroflexin 1)
- slc5a6 (solute carrier family 5 (sodium/multivitamin and iodide cotransporter), member 6)
- slc5a5 (solute carrier family 5 member 5)
- trpm6 (transient receptor potential cation channel, subfamily M, member 6)
- trpm4 (transient receptor potential cation channel, subfamily M, member 4)
- sfxn4 (sideroflexin 4)
